Gene set: anterior lateral line development
Species: Danio rerio
Database: FishEnrichr library Phenotype GeneRIF Predicted zscore
Set type: genes predicted for the term from their co-expression with genes already linked to it

Genes (91):
adgra2, akt2, alcamb, angptl2b, arf1, ccdc80, cdh2, cdx4, cemip2, cers2b, col12a1b, col18a1a, crabp2b, creb3l2, ctsk, dcbld2, dock1, dpt, dusp6, efemp2a, efnb2b, ephb4a, erbb2, fbn3, fgf3,
fgfr1a, flncb, fn1a, fn1b, frem1b, fzd2, fzd7a, gata5, gli1, gli2b, hapln1a, hmcn2, hoxb1a, igf2b, igf2bp1, itga5, itgb1a, kank2, kdm6ba, kdr, krt8, lama1, lama5, lamb1a, lbx2,
lpp, lrp5, ltbp3, macf1a, mdka, mef2aa, met, mmp14a, mmp14b, myh10, myo1cb, net1, nog1, notch1b, notch2, pard6gb, pax3a, pdgfra, pdgfrb, piezo1, pkd2, plod1a, prdm1a, prdm5, qkia,
rock2a, serpine1, smo, snai1b, sox9a, stat3, sulf1, tfap2c, tgfb1a, vangl2, vclb, wnt3a, wnt5b, wwtr1, yap1, zeb1b
